dense core granule
Homo sapiens, Harmonizome dataset GO Cellular Component Annotations

Electron-dense organelle with a granular internal matrix; contains proteins destined to be secreted. (Gene Ontology, GO_0031045)

Link: http://amigo.geneontology.org/amigo/term/GO:0031045
Set type: cellular component
Association: gene-cellular component associations from curated gene annotations
Measurement: association by literature curation

Genes (11):
CRHBP, MYRIP, NCS1, SLC18A2, SOD1, SYT1, SYT4, SYT5, SYT7, SYT9, VPS13A
